microRNA set: ABCA7
Species: Homo sapiens
Database: miEAA, miRTarBase mature

microRNAs (1):
- hsa-miR-335-5p
